microRNA set: arginine biosynthetic process (GO:0006526)
Species: Homo sapiens
Database: miEAA, GO Annotations indirect mature

microRNAs (17):
hsa-miR-25-3p, hsa-miR-324-5p, hsa-miR-329-3p, hsa-miR-362-3p, hsa-miR-3680-5p, hsa-miR-3941, hsa-miR-532-3p, hsa-miR-548c-3p, hsa-miR-5680, hsa-miR-603, hsa-miR-606, hsa-miR-6508-5p, hsa-miR-6772-3p, hsa-miR-7106-3p, hsa-miR-8067, hsa-miR-8485, hsa-miR-92a-3p
